Curated Gene Ontology annotations of one organism
Evidence codes: EXP inferred from experiment; ISS sequence or structural similarity

extracellular region (cellular component, GO:0005576)
- Q9I8P7 (Phospholipase A2 inhibitor PIP): located in, EXP PMID:10924158

mitochondrial inner membrane (cellular component, GO:0005743)
- MT-CYB (Cytochrome b): located in, ISS

Organism: Malayopython reticulatus
